# high-density lipoprotein particle binding

Organism: Mus musculus
Source: Gene Ontology annotations
Aspect: molecular function
Evidence codes: IBA biological aspect of ancestor; IDA direct assay; IEA electronic annotation; IMP mutant phenotype; ISO sequence orthology; ISS sequence or structural similarity; TAS traceable author statement

Binding to high-density lipoprotein particle, a lipoprotein particle with a high density (typically 1.063-1.21 g/ml) and a diameter of 5-10 nm that contains APOAs and may contain APOCs and APOE.

Genes annotated directly (11):
- Hspd1 (heat shock protein 1 (chaperonin)): enables, IEA; ISO
- Trem2 (triggering receptor expressed on myeloid cells 2): enables, IEA; ISO
- Pon1 (paraoxonase 1): enables, TAS PMID:10393212; TAS PMID:9685159
- Apoa2 (apolipoprotein A-II): enables, IMP PMID:14729860; IBA
- Gpihbp1 (GPI-anchored HDL-binding protein 1): enables, IDA PMID:12496272
- Scarb1 (scavenger receptor class B, member 1): enables, IDA PMID:14729860; IDA PMID:15210959; IEA; ISO
- Lrp8 (low density lipoprotein receptor-related protein 8, apolipoprotein e receptor): enables, ISO
- Pltp (phospholipid transfer protein): enables, ISS; IEA; ISO
- Abca1 (ATP-binding cassette, sub-family A member 1): enables, ISO; IEA
- Apoa1 (apolipoprotein A-I): enables, IDA PMID:11744719; IDA PMID:14595002
- Cd36 (CD36 molecule): enables, IDA PMID:14729860

Identifier: GO:0008035
Synonyms: HDL binding
Parent terms: is a lipoprotein particle binding
